congenital bile acid synthesis defect 2
Homo sapiens, Alliance of Genome Resources disease annotations

A congenital bile acid synthesis defect characterized by rapid progession of severe cholestatic liver disease, decreased levels of chenodeoxycholic acid and cholic acid in the serum and urine, and malabsorption of fat and fat-soluble vitamins that has material basis in homozygous or compound heterozygous mutation in the AKR1D1 gene on chromosome 7q33.

Identifier: DOID:0111069
Synonyms: AKR1D1-RELATED CONDITION; AKR1D1-RELATED DISORDERS; Bile acid synthesis defect, congenital, 2; CBAS2; cholestasis with delta(4)-3-oxosteroid 5-beta-reductase deficiency; congenital bile acid synthesis defect type 2 (CBAS2)
Parent terms: is a congenital bile acid synthesis defect
Evidence codes: IAGP association of genotype and phenotype

Associated genes (1):
- AKR1D1 (aldo-keto reductase family 1 member D1): implicated, IAGP
